ceftriaxone
Homo sapiens, Probes & Drugs

Targets (24):
- CA1 (carbonic anhydrase 1): biochemical pActivity 4.56
- CA2 (carbonic anhydrase 2): biochemical pActivity 4.74
- CYP2J2 (cytochrome P450 family 2 subfamily J member 2): biochemical pActivity 4.56
- DACA: inhibitor; drug target
- DACB: inhibitor; drug target
- DACC: inhibitor; drug target
- DAO (D-amino acid oxidase): biochemical pActivity 5.0
- FTSI: inhibitor; drug target
- GPX1 (glutathione peroxidase 1): biochemical pActivity 4.39
- GSR (glutathione-disulfide reductase): biochemical pActivity 4.72
- MGST1 (microsomal glutathione S-transferase 1): biochemical pActivity 4.33
- MRCA: inhibitor; drug target
- MRCB: inhibitor; drug target
- MRDA: inhibitor; drug target
- NR1I2 (nuclear receptor subfamily 1 group I member 2): biochemical pActivity 6.0
- PBPA: inhibitor; covalent
- PENA: inhibitor
- PGR (progesterone receptor): biochemical pActivity 4.64
- PPARG (peroxisome proliferator activated receptor gamma): biochemical pActivity 5.85
- SLC15A1 (solute carrier family 15 member 1): inhibitor
- SLC22A11 (solute carrier family 22 member 11): inhibitor; cellular pActivity 5.62
- SLC22A6 (solute carrier family 22 member 6): inhibitor; cellular pActivity 6.64
- SLC22A8 (solute carrier family 22 member 8): inhibitor; cellular pActivity 5.36
- SNCA (synuclein alpha): biochemical pActivity 6.28
